Organism: Mus musculus
Source: singleCellBase
Tissue: Lung

Markers, PMID 31801068 (2):
- Ccr7 (C-C motif chemokine receptor 7)
- Lef1 (lymphoid enhancer binding factor 1)

Markers, PMID 31801068 (2):
Junb, Nr4a1

Cell type: CD4 T cells, Lung
Subtypes: Naive and central memory T cells; T cell activation
Papers: IL-33 Signaling Alters Regulatory T Cell Diversity in Support of Tumor Development
